# Suppuration

Organism: Rattus norvegicus
Source: Rat Genome Database disease ontology annotations
Evidence codes: ISO sequence orthology

A pathologic process consisting in the formation of pus.

Genes annotated directly (1):
- Ackr1 (atypical chemokine receptor 1 (Duffy blood group)): ISO PMID:12533524

Further genes annotated to more specific terms (50):
- A2m (alpha-2-macroglobulin)
- Afg2a (AAA ATPase AFG2A)
- Alb (albumin)
- Ccr5 (C-C motif chemokine receptor 5)
- Cd163 (CD163 molecule)
- Cd28 (Cd28 molecule)
- Cfb (complement factor B)
- Diaph1 (diaphanous-related formin 1)
- Elane (elastase, neutrophil expressed)
- Gjb2 (gap junction protein, beta 2)
- Icam1 (intercellular adhesion molecule 1)
- Ido1 (indoleamine 2,3-dioxygenase 1)
- Ifng (interferon gamma)
- Il17d (interleukin 17D)
- Il18 (interleukin 18)
- Il1b (interleukin 1 beta)
- Il1rl1 (interleukin 1 receptor-like 1)
- Il1rn (interleukin 1 receptor antagonist)
- Il2 (interleukin 2)
- Il23a (interleukin 23 subunit alpha)
- Il33 (interleukin 33)
- Ildr1 (immunoglobulin-like domain containing receptor 1)
- Lcn2 (lipocalin 2)
- Mefv (MEFV innate immunity regulator, pyrin)
- Mme (membrane metallo-endopeptidase)
- Mmp2 (matrix metallopeptidase 2)
- Mmp9 (matrix metallopeptidase 9)
- Ncstn (nicastrin)
- Nfkb1 (nuclear factor kappa B subunit 1)
- Nhej1 (nonhomologous end-joining factor 1)
- Nlrp3 (NLR family, pyrin domain containing 3)
- Nod2 (nucleotide-binding oligomerization domain containing 2)
- Plau (plasminogen activator, urokinase)
- Psen1 (presenilin 1)
- Psenen (presenilin enhancer gamma secretase subunit)
- Pstpip1 (proline-serine-threonine phosphatase-interacting protein 1)
- Ptger2 (prostaglandin E receptor 2)
- Ptgs1 (prostaglandin-endoperoxide synthase 1)
- Ptgs2 (prostaglandin-endoperoxide synthase 2)
- RT1-Bb (RT1 class II, locus Bb)
- RT1-Db1 (RT1 class II, locus Db1)
- Ryr1 (ryanodine receptor 1)
- Sash3 (SAM and SH3 domain containing 3)
- Slc38a8 (solute carrier family 38, member 8)
- Tlr2 (toll-like receptor 2)
- Tlr4 (toll-like receptor 4)
- Tnc (tenascin C)
- Tnf (tumor necrosis factor)
- Trem1 (triggering receptor expressed on myeloid cells 1)
- Unc80 (unc-80 subunit of NALCN channel complex)

Identifier: DOID:9005889
Synonyms: Pus
Parent terms: is a Inflammation
Child terms with annotated genes: suppurative otitis media (5); hidradenitis suppurativa (13); cellulitis (21); Abscess (15); Empyema (3)
